Organism: Homo sapiens
Source: GTRD 20.06 (part 12 of 18)
Method: at least one ChIP-seq meta-cluster of the factor in the promoter, -1000 to +100 bp from the transcription start site

Bound genes, continued:
LOC105373974, PRKCZ-DT, PLCZ1, WNT3, DHX34, LOC105374042, ENSG00000268731, EEF1D, ENSG00000281741, USP22, LINC02339, LINC01386, MED22, AC044840.1, TSTD1, IGHE, ENSG00000279262, LINC02303, SPEN-AS1, CHMP2A, VN1R13P, ENSG00000260498, RHBDF1, COL5A1, AC103876.1,
LRP11-AS1, CSMD3, ENSG00000273732, TXNDC9P1, WDR83, FOXE1, C7, MIR1260B, FAM221B, TDP2, STPG3, MIR4292, GRB10, GPR89P, MIR370, COXFA4L2, AL583722.3, OR6M3P, AC105206.1, CSNK1E, OR7E25P, SLC15A3, GPAT4, C4orf46, TRIM36,
IQCF3, CTNNBL1, ACCS, RNU6ATAC18P, MIR1297, SOX30, PCDH18, HOXA9, ENSG00000245385, COL9A1, EML5, ENSG00000196661, ENSG00000240427, SEPTIN10, PSMD6, AC108681.1, PGRMC2, FBXO43, DPY19L2P1, ENSG00000250417, ENSG00000279259, H3C9P, LMO2, AC011491.3, NEK1,
ENSG00000212789, RN7SL105P, RNA5SP76, LOC100132172, DUX4L28, RNA5SP54, MYCL, RFX1, ALDH3B1, FOLH1, ZNF594, GNA15-DT, ENSG00000227176, ENSG00000256171, ENSG00000237835, ENSG00000266356, RPL9P24, MTND2P2, TRABD-AS1, PAX9, IGKJ5, NARS1P2, ENSG00000255110, STAU1, MIR3153,
ENSG00000264699, TAL1, MIX23, ENSG00000238242, CD160, KRABD2, TRPV6, AL360091.1, EVX1-AS, OR5M8, WNT6, RNF14, ENSG00000270405, LOC124900321, EIF1P5, ELN-AS1, MTCO1P54, AC244093.3, ENSG00000259078, ENSG00000262708, DHDDS, YTHDF3P1, TNFRSF8, MAPK8IP2, AL589863.1,
ENSG00000263017, BCDIN3D, EWSR1P1, DPRX, ZNF492, PSMC1P11, RN7SL52P, KRTAP13-4, ENSG00000270421, RNU6-6P, ENSG00000245970, AC025283.2, CCDC160, SNORA70H, DMP1, ENSG00000255515, AC027541.1, ENSG00000237945, ENSG00000250354, FCRL3-AS1, AP003119.1, ENSG00000237691, RPL21P72, SERP2, SIPA1L1-AS1,
LOC105374114, TAAR8, MAP3K20, AC112187.3, KIF18A, ENSG00000242262, ENSG00000255830, RNU4-16P, LOC388248, RNA5SP378, RPL7AP57, ENSG00000227776, ARID3A, PCDHB1, RNU4ATAC16P, AC096708.3, ZEB1, LINC01623, ENSG00000228411, AC105105.3, TTC8, SOX2-OT, EHD1, RPL10P4, ENSG00000280156,
GRID1, ASMER1, NAAA, LINC01107, CNOT8, AC005786.2, KRT36, SNORA14B, STOML3, LOC100129847, GID4, ENSG00000253606, FKBP3, RN7SKP68, RAB28, CDHR4, ENSG00000231584, PARD6G, SBF1P1, MIR6894, ENSG00000183148, LOC124900369, LOC124901635, LINC02260, RPS17P7,
MERTK, ENSG00000251405, SNHG8, AL162171.1, SEMA4G, AGFG1, ENSG00000236606, ENSG00000221562, SBDS, H2BC10, IFT54, BTLA, VLDLR, CRHR2, RBMX, AC091027.2, AP003059.1, ALOX15P2, ENSG00000265698, LOC100271832, FLJ16779, AP006219.1, IFRD2, RSC1A1, ACAT2,
PTPRZ1, MAN2B1, ABI2, HMGB1P7, RN7SL309P, AMZ2P2, HDDC3, ENSG00000280004, SNHG21, SYNJ2-IT1, ADH1C, ENSG00000255065, STRIP2, AC083900.1, CHLSN, RN7SL837P, ENSG00000248895, RPL23AP26, ENSG00000255051, RNU6-214P, AL117341.1, LRIG2-DT, SETD1B, EDDM13, RNF217-AS1,
EIF3M, NRROS, CLDND1-AS1, ENSG00000270664, ENSG00000273154, IGF1R, LOC389199, HTR1A, GJE1, ENSG00000244281, ENSG00000231251, UTP18, CSMD1, NME4, LOC124900439, SLC35A1, GABPB2, UTS2, CCP110, Z97205.1, OTX1, LOC124900298, CES2, RPS19, ENSG00000254182,
ARHGAP19, ANKRD62, BRK1, LINC00448, AC027607.1, SALL4P4, TLR10, ENSG00000263396, LINC02349, KCNAB1-AS2, PRKD2, ENSG00000269533, MIR4776-1, SLC25A26, CLEC2L, HOXA1, ADAMTSL2, FAM186B, CXCR2, TMEM71, SLC12A6, ENSG00000250159, PKIB, ZNF479, TMC1,
ENSG00000244652, CFAP300, IFT81, UBXN10, PRDM6, DRG1, SNORD3G, SLC35B1, TBC1D10B, MTX1, A2ML1, AC093865.1, LOC100421692, HOMEZ, EXOC6, AL162231.2, FRG1BP, MYBPC1, TMEM9, PTK7, KRT8, TNFRSF14, MIR466, LAG3, AC022874.1,
ENSG00000241211, DPYD, AC091946.2, PSTK, MIR5681A, CAPN1-AS1, ARHGDIA, RNU7-123P, SRP72P2, FGF10, CLINT1, LOC124900518, LOC100287498, ZNF749, TMEM167B, RNU6-1064P, LINC00254, ENSG00000224927, ENSG00000258104, SLCO1B3, SP140, OR4A5, KIF18B, LINC00607, ENSG00000237436,
RN7SL819P, HOXB8, POFUT3, LOC100507562, CYP2T1P, KRTAP11-1, LOC285097, GLUD2, FUZ, CATIP, TIRAP-AS1, MIR1282, ZNF804A, EMC1, ENSG00000266302, MTCO1P57, TBL1YP1, MIR6745, TRIM8, RAB29, PAPSS2, SCARNA20, LINC01278, MIR1252, AC005779.2,
APOBEC3C, YOD1, LOC124903420, DISP2, MDH2, AC091564.2, ENSG00000222744, MIR6503, ENSG00000253875, TRIM27, Z99755.2, DNAAF2, AL139287.1, OTOP1P1, MAGI3, ENSG00000259657, MIR5581, EPYC, MIR6874, LINC01504, ENSG00000004866, LRRC70, LOC124902280, PDCD2, ENSG00000274149,
SPINT1-AS1, MIR3944, ENSG00000255379, ENSG00000229664, AC147067.1, MIR6870, MIR5684, AKR1C2, TRAV33, AC010745.4, RNU5F-7P, PTPN18, ADM, APP, PARP8, TMPO, MTND1P24, AC105020.2, RAB36, SLC5A11, ENSG00000254170, PCDHA8, ST6GALNAC5, ENSG00000254045, TCP11,
LRRC19, ENSG00000241026, ENSG00000256861, SNX29P2, CLCN4, AC069061.2, ENSG00000230703, MAPT, LOC100288208, ENSG00000283396, KLHDC7B-DT, PDZD2, ENSG00000236691, ENSG00000270605, SF3B1, ITIH3, LINC01935, LOC124900891, ENSG00000204003, ENSG00000239519, LINC01280, PLEKHG3, CDV3, LOC391798, RN7SKP197,
ENSG00000280160, ENSG00000254644, LINC01923, TBC1D2B, RTP5, RPLP0, ENSG00000276206, DNASE2B, AP000879.1, LINC02299, LOC124900503, ENSG00000242527, ENSG00000229064, NDUFA7, ZNF606-AS1, ENSG00000256353, CRIPTO, LINC00602, ENSG00000232208, UPK1B, PTPRD, ZSWIM1, AL161756.1, AC012417.1, GABRA3,
PHOSPHO1, MIR133B, LOC124906143, PTN, ENSG00000280240, ENSG00000271318, TERB1, AL157414.1, IGHV1-46, LINC03050, TRPC6P1, LINC01193, NDRG4, ACTR1B, ENSG00000267121, FSBP, ENSG00000230204, RNA5SP165, ENAM, ENSG00000279781, ENSG00000229104, ENSG00000266994, SNORD83B, POGZ, LDLRAP1,
AC003101.2, SLC22A1, HMGB1P5, TRAPPC8, AL732292.2, ZNF213-AS1, AL390778.2, ENSG00000283483, CHRNA6, SPINDOC, AC040174.1, MUC5B, ENSG00000235594, VN1R70P, ENSG00000248799, PIK3C2G, ARK2N, ENSG00000253698, CCDC169, RPL21P2, PCF11, CCAR1, AC008149.1, ENSG00000280392, LINC02068,
AC122108.2, ENSG00000248539, LINC00871, ENSG00000234782, PLOD1, RPL17P12, LINC02166, AL353613.1, BRD4, COPS7A, VIM2P, OR6C76, C14orf119, AC129492.2, LINC00619, TP53BP1, ADAMTS18, AC117944.1, KNL1, EFNB3, PURB, TTLL7-IT1, DLK1, ENSG00000271880, TOMM5,
SAT2, PDHA1, ENSG00000233367, AC132872.1, ENSG00000261604, MIR4529, MRPS10, SH3D19, RMDN2, SNHG29, AC013403.2, RN7SL45P, AC126755.3, PYHIN1, MIR3688-1, ENSG00000174840, AC010319.5, SNORD70B, AP4S1, RPL9P33, AC040904.1, OR2L6P, COL8A2, TMEM91, ENSG00000233995,
ITPA, TTC3, AL360181.2, AL022724.2, ENSG00000253570, ENSG00000213204, AL033384.1, POLR3E, SETDB1, LINC02614, RNU6-480P, ENSG00000261691, ENSG00000270865, ZNF32, SLC35A5, RBM27, AL359880.1, AP005436.2, ENSG00000252190, SLAMF8, ENSG00000244295, ZKSCAN7P1, CAMSAP1, CYP2W1, ENSG00000279382,
ENSG00000254727, ENSG00000234193, BTD, MIR4670, SNCAIP-AS3, ENSG00000271163, ZIC5, AC012464.2, TTI2, KRTAP5-4, SEPTIN2, CASS4, CFAP276, ENSG00000242911, ENSG00000257649, ENSG00000212572, TUBA3C, PTGS2, DCDC2C, ENSG00000259155, DCAF12, GALNS, EHD4-AS1, AL731577.2, CABLES2,
LOC100422528, CARD14, AC084756.1, STRAP, NKG7, CXCL5, AC016933.1, BSND, SIRAL2, NAPRT, AC087481.3, LOC124902013, CFB, RN7SL155P, EPOR, FSHB, FXYD6, RPL37A-DT, HOXB13, ENSG00000279833, SFTA1P, SNX7, ENSG00000256646, RNU6-506P, KRT18P56,
AL356309.1, AP000786.1, BARX2, RN7SL553P, TDRP, ENSG00000263082, AC008764.5, RET, ENSG00000273509, SAXO5, ENSG00000280544, RNU6-597P, MAJIN, KDM3B, HTT-AS, KCNJ11, WBP1, IST1, STARD3, ENSG00000279409, SLC39A13-AS1, RWDD3, ANXA13, ENSG00000213655, MTCO2P4,
ENSG00000215380, LINC00910, STRA6, ENSG00000233117, ZSCAN10, RASA3, ENSG00000243193, AC127496.4, AC021439.1, ACP3, AC009487.3, ENSG00000233583, RBPMS, RPL27, SLC38A3, AL583722.4, RNU6-1273P, RPL37AP4, F11R, LPIN2, ENSG00000159239, HEPN1, ENSG00000178836, MARK1, MIR212,
SPICE1, ENSG00000278040, VPS13A-AS1, AC242426.2, LINC03041, ENSG00000259201, ENSG00000264697, SNORD72, CCDC86P2, RNA5SP66, AC022960.2, PPP2R5CP, TMEM183AP1, LOC105376713, PLEKHS1, AC048383.1, LOC124900348, ZNF136, GYG2P1, LINC00613, TSKU-AS1, ENSG00000265888, AC093117.1, RBX1, PEX11B,
STAT6, CEBPD, SET, ENSG00000219532, ENSG00000232799, LINC03146, ENSG00000245112, JCADP1, ENSG00000228917, ARHGAP25, AC108134.3, RPS25P7, SPMAP2L, ENSG00000235944, TNFRSF10B, RPL18P12, ENSG00000180071, CCDC15, ENSG00000280027, HOXD1, PTPN23-DT, CABP7, SLC47A2, ENSG00000218027, ARPC4,
AWAT2, ENSG00000256902, PPIAP45, PPP1R16A, RPSAP36, AC007496.1, TBC1D9, MTND1P7, ENSG00000270033, ARFIP1, MMP17, IFNE, ENSG00000270024, ENSG00000233664, UGT2B28, ENSG00000250272, ENSG00000270500, AL590666.3, TMPRSS3, RNU2-2, TIMCC, NTMT2, RNU6-1035P, DPPA2P1, VTRNA1-1,
ENSG00000259670, CHCHD6, PITHD1, B3GNTL1P2, LOC124904553, HCG20, AXDND1, PBXIP1, HMGB1P43, DEPP1, SLC25A5P5, ENSG00000149557, CCN6, ENSG00000261813, AL357033.1, IGFBP1, SEMA3E, KRT18P53, EFHD2, ENSG00000235645, TRNT1, METTL24, ATP6V1C1, RNA5SP338, ENSG00000280079,
PSG10P, SLC36A2, ENSG00000233661, RPS4Y1, KLHL27, SKOR2, ENSG00000234388, SNRPE, ZXDB, RN7SL449P, LAYN, ENSG00000145979, MIR548P, ENSG00000227008, ENSG00000280264, ACTBL2, THRSP, FBXO8, RNU6ATAC9P, ENSG00000234353, NCK1, ENSG00000280389, URB1, PCDH11Y, CRAMP1,
AFF2, ENSG00000255960, ENSG00000256847, RNU6-85P, HCG18, MARF1, LTBP4, AC069542.2, LOC100421259, DIAPH1-AS1, RGS8, ENSG00000263237, RN7SL764P, CDC50B, AL596244.1, INO80B-WBP1, ENSG00000229172, LIMS2, FASLG, FPR1, RPL23AP3, RAB11FIP5, AL365436.2, AC092687.3, ENSG00000278876,
AC013762.1, SMUG1-AS1, ENSG00000233438, RPS15AP4, TPBGL, ENSG00000243027, MIR3922, ENSG00000271253, BCAS4, GSTM5, AC068491.4, SLC41A1, BTF3L4, ENSG00000233108, RN7SKP97, DDX11, H2AZP7, ENSG00000274798, RANGRF, ENSG00000232805, RPL35P3, TBC1D12, EFNA1, ATR, NREPP1,
ENSG00000254860, ENSG00000252839, RNA5SP284, LINC01635, ENSG00000224963, SKIDA1, ENSG00000276722, ENSG00000226213, YIPF2, ENSG00000270008, ENSG00000249421, AGRN, KCNT2, IZUMO4, AC108482.1, AC104521.1, KRT18P25, ETV7, ENSG00000245958, LINC01506, AC006441.3, ENSG00000253237, ENSG00000238029, ENSG00000249623, SYNDIG1L,
ZNF426-DT, PABIR2, TOMM6P1, RPSAP72, CABYRP1, LOC100420019, MED19, SWSAP1, SERTAD2, RNU6-58P, CHRNA3, ENSG00000246203, TRAV18, AL451140.1, RPL8, CIBAR2, GSDMA, SASH1, AC091053.2, ENSG00000249967, AC016738.1, IGKV5-2, MED20, ENSG00000244039, NOP53,
LINC03043, MIR4262, AC103691.1, ZSWIM5, LPO, ENSG00000253567, ENSG00000278451, ENSG00000266818, SORCS2, RN7SL308P, ENSG00000225827, ZNF80, ENSG00000214975, AANAT, RNF182, BX088723.1, ANKRD11P1, RPL3, ENSG00000229182, OR5AK4P, ENSG00000233712, AGAP1-IT1, AL138767.1, TRIM69, LINC01849,
ZBED5-AS1, ZSCAN18, ENSG00000266899, SRP14P4, ENSG00000251184, YIPF4, ENSG00000227495, RN7SL504P, ENSG00000233609, ST6GALNAC4, RNU6-701P, ENSG00000216906, ENSG00000268957, MTND5P7, RPL32, AC010401.1, ENSG00000269584, DCAF8-DT, ZNF775, MIR6753, LINC01687, AC096586.1, ENSG00000223353, KRT18P2, POU3F3,
NOP2, GRM7-AS1, GLIS2, LINC02760, HDLBP, KRT6B, SHISA9, ENSG00000263433, CCDC144CP, FILNC1, MTCYBP38, STX5-DT, AHNAK, RNU6-1206P, RPAIN, MIR4299, ENSG00000229992, RPL18P10, GLRX3P1, KDM4C, ENSG00000273712, FOXN2, AC012653.2, RAE1, ENSG00000259389,
GAB2, ENSG00000225549, MTCO3P24, ARMCX2, KLHL13, PIGK, MAOB, ENSG00000258981, LINC02346, AC068987.1, PSORS1C2, NQO1-AS1, CCDST, RNU7-176P, CACNA1C-IT2, MTCO3P47, AL137127.1, LOC100533727, WASF3, AL024474.2, FMR1NB, CHSY1, ENSG00000172912, ENSG00000230244, ENSG00000238164,
ENSG00000227212, ENSG00000279883, ENSG00000215486, RPS7P4, ARF6, ENSG00000254352, LOC105377858, ENSG00000261637, STAG3L4, HTR3E-AS1, RNY4P9, AC015911.5, LINC01902, ENSG00000223558, ENSG00000268336, FOXN3-AS2, NCKIPSD, LINC02667, LOC124900552, DNAH3, AC004817.2, RNF103-CHMP3, ENSG00000272801, TRUB1, H2BC9,
AL160262.1, GARIN3P1, ENSG00000283586, LINC01831, FCRL1, MIR181D, ZSCAN26, ENSG00000250076, FAXDC2, ENSG00000279935, AL157387.1, RN7SL634P, GPR15LG, PTPRM, AC112220.2, ENSG00000279554, ENSG00000280239, ENSG00000270799, RPL34, ENSG00000271071, AL157832.1, ENSG00000259452, ZNF395, RPL7P38, TOE1,
LINC00309, RPS2P11, MPND, ABCF2, ZBTB20-AS3, PPIL6, GRINA, GGT7, ENSG00000232332, LOC124903435, AL157392.4, RPL23, ARMC6, ENSG00000228453, ANKRD34C-AS1, RPS24P5, PSMD6-AS1, PHKG2, GPC3, AC011676.1, ENSG00000254890, GJC3, PDCL2, MT1B, ATIC,
PAFAH1B3, ENSG00000226445, ENSG00000244561, MYL12-AS1, FAM228A, OSR2, CC2D2A, ENSG00000259821, SCCPDH, PSIP1, TAF9B, ENSG00000219702, ENSG00000253391, MARCKS, AP001011.1, ZFP28-DT, ENSG00000272827, FAM86JP, ENSG00000281825, ENSG00000276758, LMX1B, FOXA2, ENSG00000279173, AC084346.1, ENSG00000232494,
CEP350, DCLRE1A, ENSG00000251424, SH2D3A, H1-5, NUDT16-DT, OLFML1, LIMD2, ENSG00000240761, EMC10, RBIS, DSCR10, DPEP3, ERGIC3, ENSG00000225401, MGST1, MKI67, HIF1A, RPL7AP80, LOC105379327, ENSG00000229010, AC134349.1, N4BP1, MAP3K9-DT, MRAP-AS1,
RNA5SP106, CAPZB, AC007848.2, LOC105370764, GSE1-AS1, PNPLA3, AL592430.1, MIR1538, BCAM, LINC02396, ZXDA, AC087190.1, LCT, LINC03022, ENSG00000248337, ENSG00000232352, UBE4A, ENSG00000224126, AC015912.1, ENSG00000214283, AC113133.1, AC131956.1, ENSG00000230161, ENSG00000251366, TSPAN9,
ENSG00000253543, SENCR, CILP2, RNU1-104P, MIR3621, AL512413.1, CD4, PFKP-DT, ENSG00000279910, RNU7-4P, ANGPTL8, LINC01757, ENSG00000204253, ADGB-DT, TLR3, AKR1D1, FLNB, ENSG00000229259, LINC00609, RNU1-96P, ENSG00000217331, JAG2, ENSG00000272980, RPL17P6, MIR6749,
RIOK3, ENSG00000213630, COL17A1, RREB1, ENSG00000227817, RPL21P17, ZNF556, ENSG00000250496, RNU6-772P, AC074099.1, HAS1, AF111169.1, SLC25A52, RPL6P17, ENSG00000274225, TLR6, NUP93-DT, ENSG00000234061, AC092376.1, ENSG00000278683, ENSG00000231480, C1QTNF7, AC117383.1, RNU6-584P, RNA5SP372,
NEUROG2-AS1, AC008737.1, RBM10, ENSG00000260347, RN7SKP27, RTL9, ENSG00000260608, ENSG00000281227, CCKBR, LINC02433, STAG3L5P, RPL7AP62, YY1, SIRT6, NKAIN1, CSF1R, MIR5093, LOC100652758, AC007513.1, ENSG00000251593, ENSG00000166848, AC019130.1, FBXO25, RELB, BAZ1B,
PRSS36, ENSG00000270090, AC084782.1, RPS2P5, LINC01486, AC004069.1, ENSG00000230603, CTB-1I21.1, JMJD1C-AS1, ENSG00000223511, COL6A2, RABEP1, ARL4D, ACTN3, DNAJB8, AC104984.5, ENSG00000276507, PAGE5, PPP1R3D, SLC35H1, GDPD3, AC112693.3, ENSG00000261215, SLC41A3-AS1, PCDHA4,
ENSG00000247317, ENSG00000213184, AL357127.1, ENSG00000238077, DDX39B, AARSD1, ENSG00000279653, ENSG00000257848, ENSG00000163602, AC006538.1, LOC107984851, ACADSB, PES1P1, ENSG00000271042, TNNT3, LOC101927825, TUB, NFYC, ENSG00000237139, PRRG1, DCUN1D4, ENSG00000255486, DIAPH2-AS1, CCDC166, GTF3C2-AS1,
RBM25, ENSG00000231741, ENSG00000254051, FTLP18, PAMR1, LOC101928417, PLEKHA8P1, ENSG00000225275, ENSG00000274605, PEF1, ENSG00000248616, AC026202.2, KRT8P12, CRTC3-AS1, PBK, ENSG00000232897, CEP85, MGARP, LINC02104, ZNF658, LST1, ENSG00000242908, CDC123, ATXN7L1, ENSG00000215846,
KPNA7, SRGN, SSPN, ENSG00000229365, KHSRPP1, HMGB1P17, ENSG00000261832, SDHAP4, OVOL2, SNORD62A, ENSG00000280440, ENSG00000269519, TMEM200B, RN7SL461P, ENSG00000272546, AL031186.1, DIO2-AS1, EXT1, MARS2, MAGEA1, ENSG00000243402, COMMD8, HMGCS1, ENSG00000258769, SLC25A38,
TNFRSF10A, CYB5R2, ENSG00000225879, ENSG00000276940, GATB, MREGP1, CNKSR1, ACVR1, TVP23B, UQCC1, LOC105375753, ZFP1, TGFA, RNA5SP101, ENSG00000259591, FLYWCH2, TUBBP6, AL020997.2, RNU6-571P, APPL1, ENSG00000269961, ENSG00000280449, HOMER2, RAB6C-AS1, CD274,
MIR1290, APOLD1, NLRP6, U3, ENSG00000273112, ENSG00000200741, MIR8089, OR5L1, TIGD2, IGKC, SNORA5B, PSMD10, RNA5SP461, PSAT1P3, MIR4520-2, LOC105372971, RNF123, PRRC2C, AC092119.3, CDK7, SEMA5A-AS1, NOL10, H3P32, ENSG00000261459, WWP1-AS1,
ENSG00000230478, LOC105376892, RNU6-381P, HNRNPA1P23, AC025946.1, LINC01134, TM2D3, PPARD, ANO7, RANBP9, LATS2, RNU6-1220P, RPL34P6, TIFAB-AS1, RN7SL806P, AC106795.3, XTBD1, ENSG00000267712, ENSG00000251074, HOXA7, RN7SL597P, IKZF2, AL122010.1, XPA, ENSG00000233457,
MIR4662B, ENSG00000266802, ENSG00000256790, CFL1P1, ENSG00000263212, TICAM2, ENSG00000279123, LOC100421468, ENSG00000230101, ANKZF1, RNU6-1022P, CYYR1, RNA5SP424, KRTAP20-2, CENPT, CNR1, CCBE1, ENSG00000254442, MIMT1, ENSG00000279013, ENSG00000231909, PCBP1, RNF10, CSRP1-AS1, AC008871.1,
ENSG00000224540, ENSG00000264503, RNU6-129P, RAB8A, Z98884.1, POM121, ASH2L, VGLL4, RN7SL654P, LOC101930276, RPS14, ENSG00000136315, AC133550.3, ENSG00000229087, LOC124905290, TTTY11, BCL2L1, AF274854.1, LINC00659, UQCR11, RAP1GAP2-AS1, U2AF1, STAG1, ACOT9, H2AC20,
ENSG00000248817, SLC22A14, MTND3P20, ENSG00000279114, AL121760.1, NGRNP4, CFAP69P1, AC123786.1, ENSG00000244627, CHD5, NAALADL2-AS3, AC011474.2, DISC1, LOC105374971, RNA5SP477, MED8, ENSG00000232851, RAD54B, ENSG00000240435, EIF4BP4, AC015936.2, LINC03048, ENSG00000267526, AC104129.1, LOC124904769,
LINC01574, ENSG00000224700, TMEM191A, MIR30C1, AC079447.1, OR5W1P, SLC25A5-AS1, AP000936.1, ENSG00000254952, ENSG00000279803, SNHG19, AC114877.1, MIR759, RNU6-1158P, NKX6-1, ENSG00000205044, AC139100.1, ENSG00000270766, ENSG00000268133, PEX5, EMD, GTF2H1, AL049651.2, SC5D, ENSG00000275942,
TAC1, GAPDHP15, AC021491.1, SLAMF9, ENSG00000237423, RPS8P9, IGHV3-49, OR6C5P, AMZ2, AC215217.1, ENSG00000240404, SLC49A3, RPS16P2, ENSG00000255823, IMMTP1, ENSG00000254246, ENSG00000280373, AC010261.1, SNORA2B, ENSG00000279839, AC015908.3, MORN4, AC016716.2, OPTC, LINC01502,
ENSG00000227078, LOC102724594, ENSG00000280054, LOC105371824, ENSG00000237426, ENSG00000263627, ENSG00000271625, ENSG00000215881, CPSF6, C1orf54, H4C1, KIF5C, ENSG00000252850, KRTAP26-1, SLC24A1, ENSG00000253959, RPS4XP20, LOC105375341, SRGAP2C, TVP23C-CDRT4, AL157396.1, ENSG00000248692, RNU6-1215P, AC069213.1, HPD,
ENSG00000231700, COL5A3, CDO1, AADACL3, AC022166.2, PLPP3, AL121612.1, ZBED1, LOC124902453, LINC02226, H3P9, AC022558.3, F2R, PIGL, LINC02130, ENSG00000276673, ENSG00000275110, ENSG00000259905, CLEC12B, FHL5, RPL31P23, CD180, ENSG00000258675, RERE, TRAJ61,
TEX14, LOC107985122, SPACA6-AS1, ENSG00000214266, OR4A12P, ENSG00000283355, AC069234.4, CTSV, AC067838.1, USP27X, AGBL1, LIN54, GADD45B, RPS24P12, AGAP11, ENSG00000240934, TMEM263-DT, ENSG00000277549, RPS6P10, FRAT1, AL031651.2, MUC20, GBE1, RN7SKP112, USP37,
MIR1537, CBLN3, MTCO2P23, ENSG00000238199, ENSG00000255221, RNA5SP40, LINC00960, APOF, ENSG00000238058, LINC02131, RIMKLB, OGFOD1, ENSG00000236035, THAP12, ZBTB4, ADIG, ENSG00000224031, H2BP5, SUPT6H, ENSG00000215221, LINGO4, ENSG00000249055, RN7SL113P, MTATP6P14, NMRAL1,
ENSG00000271399, PCDHGA4, ENSG00000273151, RNU6-277P, ENSG00000259699, CDHR2, KRT18P7, LINC01779, RNU6-1264P, SLC6A17, SNHG7, SBF2, ENSG00000263311, ENSG00000248375, BOD1L2, RPL35AP, IL1RAPL1, LCDR, RS1, GLRA3, ENSG00000226364, ZNF333, PER2, ENSG00000259717, RPS20P17,
ENSG00000270412, ATP6V0E1, IRF5P1, PREP-AS1, CDKL3, VWA5A, ENSG00000242444, AP000769.2, JUP, ENSG00000217094, AC024681.2, AC023669.2, PBX1-AS1, RBMY2TP, ANKS3, MS4A5, M6PR, TLX1, HPN-AS1, AC107241.1, NUDT16, MTCYBP3, AC127521.1, MIR3609, FGD4,
CYP4B1, HMGN4, LYSMD2, IRF9, ENSG00000236349, ERI3, SLC13A1, RNU6-369P, DMXL1, RPL23AP21, RNU6-361P, BNIP3P23, TPM4, PNKD, ENSG00000199415, COL1A2, ENSG00000261485, AC116025.2, TBC1D4, ERBB2, RNU6-1199P, ENSG00000283176, ABCA10, MIR6830, ENSG00000150526,
WDR59, RNY4P18, ENSG00000231346, ENSG00000231513, MFHAS1, ENSG00000255585, OSTC, TAFA1, ENSG00000267778, AL139081.1, MEMO1, CIAO3, OR5M7P, HPS5, ENSG00000239641, SPTA1, ZNF276-AS1, REXO1, ENSG00000231668, MIR190B, AC026585.1, ENSG00000232174, AC079310.1, LOC124902629, SH3BP5,
ATF6B, LBX1-AS1, ENSG00000234494, AC025165.5, DBF4, ENSG00000270244, FOXI3, MIR5695, CCDC116, RN7SKP259, MIR302CHG, GBP7, RN7SL398P, GAPDHP58, AC079336.4, ZNF534, LINC01192, ENSG00000242206, AC006157.1, THEMIS, UBQLN1, C9, MIR8055, ENSG00000237631, ENSG00000275121,
UVRAG, AC079949.1, TP53I3, ENSG00000233133, ENSG00000260057, RNU6-261P, CPEB1, NSUN3, ENSG00000257489, LOC124903523, ENSG00000271943, FGF11, MANSC4, OSGIN2, SMCO4, BRPF1, ENSG00000230863, AC004702.1, RNU6-1217P, SOCS6, LOC124900424, DDIT4L, MTCO2P15, AC073964.1, CCDC89,
AC011676.4, L3MBTL4, ACSL6, SCARNA10, ACSM6, ENSG00000277408, RNA5SP181, SLC5A9, ANOS1, FUOM, GGACT, DNAJB5-DT, TMEM123-DT, TNFAIP2, SLC27A4, ENSG00000273269, AC079209.2, HGH1, MIR193A, EMC7, ENSG00000219329, RIT1, MIR4438, ENSG00000225126, CCER2,
LSM2P1, GPA33, CCNB1IP1, MAP1LC3B2, HAUS5, ENSG00000272086, UMOD, ENSG00000235819, C1orf210, LOC100859919, AC084864.1, FAM110A, NKIRAS1, DDX10, RALB, COX11, ALDOC, GTPBP6, ZNF124, TMEM37, ISYNA1, PIK3R4, CEROX1, SYNGR1, GLMP,
RN7SL127P, RNA5SP413, SNX5, AL353622.2, ENSG00000237666, AKIRIN1P1, KANSL3, EDC4, ENSG00000228897, RNU6-84P, HDAC2, TSGA10IP, REV3L, ENSG00000250271, SSH1, RGL3, LRRC10B, ENSG00000234620, ENSG00000272346, MIR6090, SLC27A1, PLA2G3, FBXL8, WDR26, TENT5D,
AC018755.1, DIS3L2, ANAPC16, KANK3, TMEM70, ENSG00000255146, ZYG11A, COL4A2-AS2, RNF34, DBH, TUBG1, NSRP1P1, LINC02057, LINC01960, AC020910.5, EME2, STEAP3, AP005131.4, AC021506.1, RAB3A, AL021578.1, TBC1D2, MTND4P24, RNU6-861P, ENSG00000260688,
LINC02263, LNCROPM, AC091891.1, A3GALT2, RN7SKP207, CLDN3, ENSG00000233328, RNU6-1041P, TMCC1-DT, IFNNP, LMTK3, MIR4693, SLC68A1, ENSG00000270983, ENSG00000270872, ADCY3, SMARCAL1, ENSG00000173867, AC008869.1, ENSG00000248996, GRTP1-AS1, FNIP1, AL360268.2, MTND1P22, TMX4,
NREP, DNASE1L3, AL031848.1, NBPF3, IFNL3, ENSG00000248674, GP1BA, EID1, ENSG00000261672, ENSG00000257818, MIR3199-1, LINC02093, SEMA6A-AS1, ENSG00000231153, EFS, CGNL1, ENSG00000270296, ENSG00000259669, KPNA5, ZNF662, LOC100420020, ENSG00000242756, KCNJ5-AS1, LOC124901528, ENSG00000230433,
TRIB1, ENSG00000276150, RN7SKP199, IQCK-AS1, ENSG00000259788, LINC00485, PGM2L1, MACF1, PPAN, AC012307.1, ZNF322, RNA5SP326, RPL31P62, SCML2P1, RACK1, PIGC, ENSG00000232887, AK3P7, MAPT-IT1, ENSG00000249312, THOC3, RPSAP33, NUP35, SNIP1, TMEM266-AS1,
SHISA4, AC083799.1, AL121970.1, AC090772.2, ENSG00000255050, LINC02626, IDI2-AS1, LOC105372143, AC096921.2, SCLY, ENSG00000248543, EIF2S2, RN7SL369P, ENSG00000260469, ENSG00000280003, ENSG00000274777, RNU6-626P, RPL21P107, ATP8B5P, MTCO2P20, SLFN12L, MIR3187, MIR548X, PLEKHJ1, LOC105372068,
FOXA1, TMEM50A, ENSG00000262801, MIPOL1, CBX4, ZBP1, RALY, NCR1, RPL36AP37, COPE, PLXND1, RN7SKP118, LOC100506235, ENSG00000256937, AC015909.3, PPP2R2C, AC124944.1, ENSG00000235859, OR4X7P, ENSG00000255947, ENSG00000243385, PPP1R16B, HERPUD2, SRCIN1, ENSG00000226942,
TRIML2, STK11IP, KDSR, ENSG00000270891, GBP6, ZNF664, ENSG00000220913, ENSG00000236677, KRT18P1, LOC124900473, ERO1A, PMS2P1, KLRK1-AS1, RPL31P42, ENSG00000229585, NACA4P, CCDC144NL, SAP30, AC126175.2, ENSG00000255011, CDC50A, MPDU1, MIR586, MSX2, C1QTNF12,
OR10Q1, BX119904.2, ENSG00000236621, CDRT4, MYO3B-AS1, NNMT, ENSG00000248092, MAP3K4, PABPC5, ENSG00000224442, ENSG00000258017, PRR22, ZNF511-PRAP1, LOC124901075, OR1F1, NELFA, BAZ2B, ENSG00000236890, CCDC60, AL356481.3, CCNI2, SGCA, OR4K12P, ENSG00000235200, SAP130,
ENSG00000279470, AL078612.1, AC010999.1, MIR320C1, PPP1R1B, ENSG00000275138, PRKAR2A-AS1, DUTP3, RNA5SP298, AC013546.1, PIWIL1, UQCR10, EMC1-AS1, BAZ2B-AS1, CHUK, ASNSP4, DGKG, PDCL2P2, SLC25A46, LOC105371296, ENSG00000269172, LOC124909376, EGFL7, RNY3P7, CFAP161,
ERICH6B, ENSG00000238259, MIR7702, CFAP144, ENSG00000220745, AC011455.1, RNU6-268P, AL352979.2, MIS18A-AS1, LAMB2, NFKB2, MCF2L2P1, RMP64, RNU5A-8P, PIK3R1, TTC6, KCNA6, AC007834.1, RN7SKP261, SETD2, SCN8A, SFSWAP, MRPL38, CIAO1, MTND6P14,
AL132801.1, ENSG00000231436, STAG3L3, PPM1D, AC012513.1, NAA20, EEF1A1P26, GMFG, LINC00941, ENSG00000277035, LINC02078, AL161716.1, ENSG00000265907, USP24, NPFF, HCFC1-AS1, LCN15, AL356130.1, ISG20L2, TMED4, SUSD6, RNU6-4P, SPATA12, ZNF768, LOC124900324,
DAG1, AL049541.2, NFE2L2, AC093523.1, TRGV1, AL157400.3, PCDHGA3, NHSL1, KLF5, RPF2P2, E2F6, ZBTB24, CCNA1, LDHD, DDIT3, RPL7AP11, RNASEK-C17orf49, UGT1A1, TEX54, EVI2B, AC024614.2, MESP2, RN7SL36P, ZNF728, HSBP1,
PRAMEF2, HES7, EXOG, AL162464.1, ENSG00000233333, ENSG00000223402, ENSG00000253244, KIAA0408, NEURL1, DCBLD1, OR52E7P, PNN-AS1, LOC101926908, PFKFB2, ENSG00000276030, SIGLEC16, AC118653.1, ATG3, RNA5SP160, ENSG00000226818, PANK2, CACNB1, RPS18P12, FAR2, DSCAM,
ENSG00000224430, RPL5P24, MIR6078, PRDM10-DT, CNN1, FUT9, ENSG00000214369, PLD4, TYW5, TMEM184A, SCAMP3, RALGPS2, LINC02120, ENSG00000277502, ENSG00000265313, RPL30P3, ENSG00000232220, DDAH2, ENSG00000253536, LOC107985432, TMEM14B, ZNF607, PDP2, MIR124-3, RPL7P22,
RPL21P92, ENSG00000223910, LOC105371430, AC022523.1, ALG10, ENSG00000262001, AC011603.3, RNY1P2, ENSG00000281267, LINC01864, STK33P1, ENSG00000216813, RNU6-1109P, ABRACL, LAMP5, TCIRG1, AC140481.2, PEX11G, ENSG00000272741, GFPT2, AC107396.1, LINC00896, ENSG00000256953, KEAP1, TRIM64C,
ENSG00000224482, AP000855.1, HYOU1, MIR3177, AKAP8L, AF230666.2, PIK3CD, MOGAT1, MAPK4, AC004656.1, LOC105372069, SLCO6A1, SLC36A1, ZNF738, ENSG00000278875, RRAGAP1, ZNF559-ZNF177, ENSG00000260375, GALNT3, CPEB2-DT, ENSG00000275834, MIRLET7I, LINC02148, TEX12, MTCYBP33,
CEP295NL, RAPGEF5, ENSG00000215493, ENSG00000279460, NEURL1-AS1, ENSG00000238045, KRTAP3-1, SIGLEC7, AC244517.11, Z97192.3, MIR548I1, SUMO2P14, ENSG00000251001, ABCA6, FOXK2, ENSG00000228814, AL132655.2, TSPYL4, AC092422.1, CAPSL-DT, ENSG00000271077, MIR4424, ENSG00000235338, LRPPRC, AC022400.2,
ARSH, CIMIP2B, CDH20, AC021739.5, CRIP1, ENSG00000256742, ENSG00000220748, ENSG00000236940, ENSG00000213260, KRTAP19-5, TNR, ENSG00000279865, ENSG00000213150, TMEM114, COL11A2, ENSG00000267145, TRBC2, ENSG00000283518, SPATA13-AS1, CPA3, ENSG00000235325, TRAV16, CCDC3, LINC02227, SNORD13P1,
ZNF783, HOXC10, ENSG00000273658, TMEM190, RPRD2, ENSG00000283652, RPL24P2, OR56B4, TGFBR3, SPTY2D1, RN7SL60P, CELSR2, ENSG00000273908, NICOL1, EIF4A1P6, XRCC2, RN7SKP273, SORD, ENSG00000251276, NOX4, HOTAIRM1, EML4, ENSG00000272195, AC008443.4, AL450426.1,
NDST4, RHBG, ENSG00000242001, GDAP1L1, AC068726.1, AC008734.2, RPS21P5, AL122017.1, ENSG00000250603, LIMK2, SELENOT, RPSAP24, SAPCD2, ENSG00000283245, AL592435.2, WIPF1, ENSG00000282327, AC013401.1, AL135786.2, SLC43A1, RN7SL88P, RN7SL432P, LOC105370185, IGF2-AS, CENPU,
AC004241.4, ENSG00000258599, RPL32P19, MAML3, LHFPL2, AL355870.1, ENSG00000232445, SLC44A5, AC078802.1, CIMIP2A, FN3K, ENSG00000234713, LRIG1, KIF14, ENSG00000137843, TMEM11, CATSPER2P2, ENSG00000267533, AL158196.1, ENSG00000234104, ENSG00000258186, AC103726.1, TRAV9-1, NR2E1, MIR8052,
ENSG00000230295, RNU1-83P, PCDH12, EPOP, ENSG00000279767, ENSG00000236658, MIR488, GKAP1, EPSTI1, ENSG00000226356, ANKRD18EP, AC092139.1, SLC17A4, MIR4536-2, RNU6-596P, AC092667.1, NRXN1-DT, SNORA41B, ENSG00000225642, CHD4, GUF1, CCDC85C, AL136982.7, RN7SL181P, MIXL1

Factor: AR (androgen receptor)
